# metabolic process

Organism: Homo sapiens
Source: Harmonizome dataset GO Biological Process Annotations
Set type: biological process
Association: gene-biological process associations from curated gene annotations
Measurement: association by literature curation

The chemical reactions and pathways, including anabolism and catabolism, by which living organisms transform chemical substances. Metabolic processes typically transform small molecules, but also include macromolecular processes such as DNA repair and replication, and protein synthesis and degradation. (Gene Ontology, GO_0008152)

Genes (2163):
A1CF, A2M, A3GALT2, A4GALT, A4GNT, AAAS, AACS, AADAC, AADACL2, AADACL3, AADACL4, AADAT, AAK1, AANAT, AARS1, AARS2, AASDH, AASDHPPT, AASS, ABAT, ABCA1, ABCA10, ABCA12, ABCA13, ABCA2,
ABCA3, ABCA4, ABCA5, ABCA6, ABCA7, ABCA8, ABCA9, ABCB1, ABCB10, ABCB11, ABCB4, ABCB5, ABCB6, ABCB7, ABCB8, ABCB9, ABCC1, ABCC10, ABCC11, ABCC12, ABCC2, ABCC3, ABCC4, ABCC5, ABCC6,
ABCC8, ABCC9, ABCD1, ABCD2, ABCD3, ABCD4, ABCE1, ABCF1, ABCF2, ABCF3, ABCG1, ABCG2, ABCG4, ABCG5, ABCG8, ABHD1, ABHD10, ABHD11, ABHD12, ABHD12B, ABHD13, ABHD14A, ABHD14B, ABHD15, ABHD16A,
ABHD16B, ABHD17A, ABHD17B, ABHD17C, ABHD2, ABHD3, ABHD4, ABHD5, ABHD6, ABHD8, ABI1, ABI2, ABI3, ABL1, ABL2, ABLIM2, ABLIM3, ABO, ABRA, ABT1, ABTB1, ACAA1, ACAA2, ACACA, ACACB,
ACAD10, ACAD11, ACAD8, ACAD9, ACADL, ACADM, ACADS, ACADSB, ACADVL, ACAT1, ACAT2, ACBD3, ACBD5, ACCS, ACCSL, ACD, ACE, ACE2, ACER1, ACER2, ACER3, ACHE, ACIN1, ACKR3, ACLY,
ACMSD, ACO1, ACO2, ACOT1, ACOT11, ACOT12, ACOT13, ACOT2, ACOT4, ACOT6, ACOT7, ACOT8, ACOT9, ACOX1, ACOX2, ACOX3, ACOXL, ACP1, ACP2, ACP3, ACP4, ACP5, ACP6, ACR, ACSBG1,
ACSBG2, ACSF2, ACSF3, ACSL1, ACSL3, ACSL4, ACSL5, ACSL6, ACSM1, ACSM2A, ACSM2B, ACSM3, ACSM4, ACSM5, ACSM6, ACSS1, ACSS2, ACSS3, ACTB, ACTC1, ACTL6A, ACTL6B, ACTR5, ACTR8, ACVR1,
ACVR1B, ACVR1C, ACVR2A, ACVR2B, ACVRL1, ACY1, ACY3, ACYP1, ACYP2, ADA, ADA2, ADAD1, ADAD2, ADAM10, ADAM11, ADAM12, ADAM15, ADAM17, ADAM18, ADAM19, ADAM2, ADAM20, ADAM21, ADAM22, ADAM23,
ADAM28, ADAM29, ADAM30, ADAM32, ADAM33, ADAM7, ADAM8, ADAM9, ADAMDEC1, ADAMTS1, ADAMTS10, ADAMTS12, ADAMTS13, ADAMTS14, ADAMTS15, ADAMTS16, ADAMTS17, ADAMTS18, ADAMTS19, ADAMTS2, ADAMTS20, ADAMTS3, ADAMTS4, ADAMTS5, ADAMTS6,
ADAMTS7, ADAMTS8, ADAMTS9, ADAMTSL1, ADAMTSL2, ADAMTSL3, ADAMTSL4, ADAMTSL5, ADAR, ADARB1, ADARB2, ADAT1, ADAT2, ADAT3, ADCK1, ADCK2, ADCK5, ADCY1, ADCY10, ADCY2, ADCY3, ADCY4, ADCY5, ADCY6, ADCY7,
ADCY8, ADCY9, ADCYAP1, ADD1, ADGB, ADGRF5, ADH1A, ADH1B, ADH1C, ADH4, ADH5, ADH6, ADH7, ADHFE1, ADI1, ADIPOQ, ADIPOR1, ADIPOR2, ADIRF, ADK, ADM, ADM2, ADNP, ADNP2, ADO,
ADORA1, ADORA2A, ADORA2B, ADPGK, ADPRH, ADPRHL1, ADPRM, ADPRS, ADRA1D, ADRA2A, ADRA2B, ADRA2C, ADRB1, ADRB3, ADRM1, ADSL, ADSS1, ADSS2, AEBP1, AEBP2, AEN, AFF2, AFF3, AFF4, AFG3L2,
AFMID, AFP, AGA, AGAP3, AGBL1, AGBL2, AGBL3, AGBL4, AGBL5, AGGF1, AGK, AGL, AGMAT, AGMO, AGO1, AGO2, AGO3, AGO4, AGPAT1, AGPAT2, AGPAT3, AGPAT4, AGPAT5, AGPS, AGRN,
AGT, AGTPBP1, AGTR2, AGXT, AGXT2, AHCY, AHCYL1, AHCYL2, AHR, AHRR, AHSP, AICDA, AIFM1, AIFM2, AIFM3, AIMP1, AIMP2, AIP, AIPL1, AIRE, AJUBA, AK1, AK2, AK3, AK5,
AK6, AK7, AK8, AK9, AKAP13, AKAP17A, AKAP5, AKAP8, AKIRIN2, AKNA, AKR1A1, AKR1B1, AKR1B10, AKR1B15, AKR1C1, AKR1C2, AKR1C3, AKR1C4, AKR1D1, AKR1E2, AKR7A2, AKR7A3, AKT1, AKT2, AKT3,
AKTIP, ALAD, ALAS1, ALAS2, ALB, ALDH16A1, ALDH18A1, ALDH1A1, ALDH1A2, ALDH1A3, ALDH1B1, ALDH1L1, ALDH1L2, ALDH2, ALDH3A1, ALDH3A2, ALDH3B1, ALDH3B2, ALDH4A1, ALDH5A1, ALDH6A1, ALDH7A1, ALDH8A1, ALDH9A1, ALDOA,
ALDOB, ALDOC, ALG1, ALG10, ALG10B, ALG11, ALG12, ALG13, ALG14, ALG1L1P, ALG1L2, ALG2, ALG3, ALG5, ALG6, ALG8, ALG9, ALK, ALKBH1, ALKBH2, ALKBH3, ALKBH4, ALKBH5, ALKBH6, ALKBH7,
ALKBH8, ALLC, ALOX12, ALOX12B, ALOX15, ALOX15B, ALOX5, ALOX5AP, ALOXE3, ALPG, ALPI, ALPK1, ALPK2, ALPK3, ALPL, ALPP, ALS2, ALX1, ALX3, ALX4, ALYREF, AMACR, AMBP, AMBRA1, AMD1,
AMDHD1, AMDHD2, AMFR, AMHR2, AMN, AMPD1, AMPD2, AMPD3, AMT, AMY2A, AMY2B, AMZ1, AMZ2, ANAPC1, ANAPC10, ANAPC11, ANAPC13, ANAPC16, ANAPC2, ANAPC4, ANAPC5, ANAPC7, ANG, ANGPT1, ANGPTL3,
ANGPTL4, ANGPTL8, ANK1, ANKK1, ANKRD1, ANP32A, ANP32B, ANPEP, ANXA1, ANXA7, AOAH, AOC1, AOC2, AOC3, AOPEP, AOX1, AP3D1, AP5S1, AP5Z1, APAF1, APBB1, APC, APCS, APEH, APEX1,
APEX2, APH1A, APH1B, APIP, APLF, APLP1, APLP2, APMAP, APOA1, APOA2, APOA5, APOB, APOBEC1, APOBEC2, APOBEC3B, APOBEC3C, APOBEC3F, APOBEC3G, APOBEC3H, APOBEC4, APOBR, APOC1, APOC2, APOC3, APOC4,
APOD, APOE, APOF, APOH, APOL1, APOL2, APOL3, APOL4, APOL5, APOL6, APOLD1, APOM, APP, APPBP2, APRT, APTX, AQP1, AQP7, AQP9, AQR, AR, ARAF, AREL1, ARF1, ARF3,
ARF4, ARF5, ARF6, ARFGAP1, ARFGEF2, ARFRP1, ARG1, ARG2, ARGFX, ARGLU1, ARHGAP22, ARHGAP35, ARHGAP5, ARHGDIB, ARHGEF6, ARID1A, ARID1B, ARID2, ARID3A, ARID3B, ARID3C, ARID4A, ARID4B, ARID5A, ARID5B,
ARIH1, ARIH2, ARL1, ARL2, ARL3, ARL4C, ARL4D, ARL6IP4, ARL8A, ARL8B, ARNT, ARNT2, ARRB1, ARRB2, ARSA, ARSB, ARSD, ARSF, ARSG, ARSH, ARSI, ARSJ, ARSK, ARSL, ART1,
ART3, ART4, ART5, ARV1, ARX, AS3MT, ASAH1, ASAH2, ASB1, ASB10, ASB11, ASB12, ASB13, ASB14, ASB15, ASB16, ASB17, ASB18, ASB2, ASB4, ASB5, ASB6, ASB7, ASB8, ASB9,
ASCC1, ASCC2, ASCC3, ASCL1, ASCL2, ASCL3, ASCL4, ASF1A, ASF1B, ASGR2, ASH1L, ASH2L, ASIP, ASL, ASMT, ASMTL, ASNS, ASNSD1, ASPA, ASPDH, ASPG, ASPH, ASPHD1, ASPHD2, ASPRV1,
ASRGL1, ASS1, ASTE1, ASTL, ASXL1, ASXL2, ASXL3, ASZ1, ATAD1, ATAD2, ATAD2B, ATAT1, ATE1, ATF1, ATF2, ATF3, ATF4, ATF5, ATF6, ATF6B, ATF7, ATF7IP, ATF7IP2, ATG10, ATG12,
ATG14, ATG16L1, ATG16L2, ATG2A, ATG2B, ATG3, ATG4A, ATG4B, ATG4C, ATG4D, ATG5, ATG7, ATG9A, ATIC, ATL1, ATL2, ATL3, ATM, ATMIN, ATN1, ATOH1, ATOH7, ATOH8, ATP10A, ATP10B,
ATP10D, ATP11A, ATP11B, ATP11C, ATP12A, ATP13A1, ATP13A2, ATP13A3, ATP13A4, ATP13A5, ATP1A1, ATP1A2, ATP1A3, ATP1A4, ATP1B4, ATP2A1, ATP2A2, ATP2A3, ATP2B1, ATP2B2, ATP2B3, ATP2B4, ATP2C1, ATP2C2, ATP4A,
ATP5F1A, ATP5F1B, ATP5F1C, ATP5F1D, ATP5F1E, ATP5IF1, ATP5MC1, ATP5MC2, ATP5MC3, ATP5ME, ATP5MF, ATP5MG, ATP5MGL, ATP5PB, ATP5PD, ATP5PF, ATP5PO, ATP6AP2, ATP6V0A1, ATP6V0A2, ATP6V0A4, ATP6V0D1, ATP6V0E1, ATP6V0E2, ATP6V1A,
ATP6V1B1, ATP6V1B2, ATP6V1E1, ATP6V1F, ATP6V1G1, ATP6V1G2, ATP6V1H, ATP7A, ATP7B, ATP8A1, ATP8A2, ATP8B1, ATP8B2, ATP8B3, ATP8B4, ATP9A, ATP9B, ATR, ATRIP, ATRX, ATXN1, ATXN1L, ATXN2, ATXN3, ATXN3L,
ATXN7, ATXN7L3, AUH, AURKA, AURKAIP1, AURKB, AURKC, AVP, AVPR1A, AWAT1, AWAT2, AXIN1, AXIN2, AXL, AZGP1, AZIN1, AZIN2, AZU1, B2M, B3GALNT1, B3GALNT2, B3GALT1, B3GALT2, B3GALT4, B3GALT5,
B3GALT6, B3GAT1, B3GAT2, B3GAT3, B3GLCT, B3GNT1, B3GNT2, B3GNT3, B3GNT4, B3GNT5, B3GNT6, B3GNT7, B3GNT8, B3GNT9, B4GALNT1, B4GALNT2, B4GALNT3, B4GALNT4, B4GALT1, B4GALT2, B4GALT3, B4GALT4, B4GALT5, B4GALT6, B4GALT7,
BAAT, BABAM1, BABAM2, BACE1, BACE2, BACH1, BACH2, BAD, BAG1, BAG2, BAG3, BAG4, BAG5, BAG6, BAHD1, BAK1, BANF1, BANP, BAP1, BARD1, BARHL1, BARHL2, BARX1, BARX2, BATF,
BATF2, BATF3, BAX, BAZ1A, BAZ1B, BAZ2A, BAZ2B, BBOX1, BBS10, BBS12, BBS4, BBX, BCAN, BCAS2, BCAS3, BCAT1, BCAT2, BCCIP, BCDIN3D, BCHE, BCKDHA, BCKDHB, BCKDK, BCL10, BCL11A,
BCL11B, BCL2, BCL2L10, BCL2L13, BCL3, BCL6, BCL9L, BCLAF1, BCO1, BCO2, BCOR, BCORL1, BCR, BDH1, BDH2, BDKRB2, BDNF, BDP1, BECN1, BECN2, BFAR, BGN, BHLHA15, BHLHA9, BHLHE22,
BHLHE23, BHLHE40, BHLHE41, BHMT, BHMT2, BICD1, BID, BIRC2, BIRC3, BIRC5, BIRC6, BIRC7, BIRC8, BKGD, BLK, BLM, BLMH, BLOC1S1, BLVRA, BLVRB, BMAL1, BMAL2, BMP1, BMP10, BMP2,
BMP2K, BMP4, BMPR1A, BMPR1B, BMPR2, BMX, BNC1, BNC2, BNIP1, BNIP3, BNIP3L, BOK, BOP1, BPGM, BPHL, BPNT1, BPTF, BRAF, BRAP, BRCA1, BRCA2, BRCC3, BRD1, BRD2, BRD3,
BRD4, BRD7, BRD8, BRD9, BRDT, BRF1, BRF2, BRIP1, BRMS1, BRMS1L, BRPF1, BRPF3, BRS3, BRSK1, BRSK2, BRWD1, BSCL2, BSG, BST1, BSX, BTAF1, BTBD1, BTBD9, BTD, BTF3,
BTG2, BTK, BTN2A1, BTRC, BUB1, BUB1B, BUB3, BUD13, BUD31, BYSL, BZW1, C1D, C1GALT1, C1GALT1C1, C1QA, C1QB, C1QBP, C1QC, C1R, C1RL, C1S, C2, C2CD3, C3, C3AR1,
C4BPA, C4BPB, C5, C5AR1, C5orf63, C6, C7, C8A, C8B, C8G, C9, C9orf72, CA1, CA12, CA13, CA14, CA2, CA3, CA4, CA5A, CA5B, CA6, CA7, CA8, CA9,
CAB39, CACNA1A, CACNA1C, CACNA1D, CACNA1E, CACNA1H, CACNA2D2, CACNB4, CACTIN, CACUL1, CAD, CALCOCO1, CALCR, CALCRL, CALR, CALR3, CAMK1, CAMK1D, CAMK1G, CAMK2A, CAMK2B, CAMK2D, CAMK2G, CAMK4, CAMKK1,
CAMKK2, CAMKMT, CAMKV, CAMLG, CAMTA1, CAMTA2, CAND1, CAND2, CANT1, CANX, CAPN1, CAPN10, CAPN11, CAPN12, CAPN13, CAPN14, CAPN15, CAPN2, CAPN3, CAPN5, CAPN6, CAPN7, CAPN8, CAPN9, CAPNS1,
CAPNS2, CARD11, CARD8, CARF, CARM1, CARNS1, CARS1, CARS2, CASC3, CASK, CASP1, CASP10, CASP12, CASP14, CASP2, CASP3, CASP4, CASP5, CASP6, CASP7, CASP8, CASP8AP2, CASP9, CASR, CASS4,
CASZ1, CAT, CAV1, CAV3, CBFA2T3, CBFB, CBL, CBLB, CBLC, CBLL1, CBR1, CBR3, CBR4, CBX2, CBX3, CBX4, CBX6, CBX7, CBX8, CC2D1A, CC2D1B, CCAR1, CCAR2, CCDC126, CCDC59,
CCDC85B, CCDC88A, CCK, CCKBR, CCL11, CCL2, CCL3, CCL5, CCL8, CCM2, CCN1, CCN2, CCNB1, CCNB1IP1, CCNC, CCND1, CCNE1, CCNE2, CCNF, CCNH, CCNK, CCNL1, CCNL2, CCNO, CCNT1,
CCNT2, CCR1, CCR5, CCS, CCT2, CCT3, CCT4, CCT5, CCT6A, CCT6B, CCT7, CCT8, CCT8L2, CD101, CD24, CD28, CD2BP2, CD320, CD36, CD38, CD4, CD40LG, CD44, CD46, CD52,
CD55, CD74, CD81, CDA, CDADC1, CDC14A, CDC14B, CDC16, CDC20, CDC23, CDC25A, CDC25B, CDC25C, CDC26, CDC27, CDC34, CDC37, CDC37L1, CDC40, CDC42, CDC42BPA, CDC42BPB, CDC42BPG, CDC42EP5, CDC45,
CDC5L, CDC6, CDC7, CDC73, CDCA3, CDCA5, CDCA7, CDCA7L, CDH1, CDIPT, CDK1, CDK10, CDK11A, CDK11B, CDK12, CDK13, CDK14, CDK15, CDK16, CDK17, CDK18, CDK19, CDK2, CDK20, CDK2AP1,
CDK3, CDK4, CDK5, CDK5R1, CDK5RAP1, CDK5RAP3, CDK6, CDK7, CDK8, CDK9, CDKAL1, CDKL1, CDKL2, CDKL3, CDKL4, CDKL5, CDKN1A, CDKN1B, CDKN1C, CDKN2B, CDKN2D, CDKN3, CDO1, CDS1, CDS2,
CDT1, CDX2, CDX4, CDYL, CDYL2, CEBPA, CEBPB, CEBPD, CEBPE, CEBPG, CEBPZ, CECR2, CELA1, CELA2A, CELA2B, CELA3A, CELA3B, CELF1, CELF2, CELF3, CELF4, CELF5, CELF6, CEMIP, CENPE,
CENPF, CENPU, CENPV, CEP164, CEP41, CEPT1, CERK, CERKL, CERS1, CERS2, CERS3, CERS4, CERS5, CERS6, CERT1, CES1, CES2, CES3, CES4A, CES5A, CETN2, CETP, CFAP20, CFB, CFD,
CFH, CFHR1, CFHR5, CFI, CFL1, CFLAR, CFP, CFTR, CGA, CGGBP1, CGN, CGNL1, CH25H, CHAC1, CHAC2, CHAF1A, CHAF1B, CHAT, CHCHD1, CHCHD10, CHCHD3, CHCHD4, CHCHD5, CHD1, CHD1L,
CHD2, CHD3, CHD4, CHD5, CHD6, CHD7, CHD8, CHD9, CHDH, CHEK1, CHEK2, CHERP, CHFR, CHI3L1, CHI3L2, CHIA, CHID1, CHIT1, CHKA, CHKB, CHM, CHML, CHMP1A, CHMP4B, CHMP4C,
CHORDC1, CHP1, CHPF, CHPF2, CHPT1, CHRAC1, CHRM1, CHRM3, CHRM5, CHRNA4, CHST1, CHST10, CHST11, CHST12, CHST13, CHST14, CHST15, CHST2, CHST3, CHST4, CHST5, CHST6, CHST7, CHST8, CHST9,
CHSY1, CHSY3, CHTF18, CHTOP, CHUK, CHURC1, CHURC1-FNTB, CIAO1, CIAPIN1, CIART, CIB1, CIC, CIDEA, CIDEB, CIDEC, CIITA, CINP, CIPC, CIRSR, CISD2, CISH, CIT, CITED1, CITED2, CITED4,
CKB, CKM, CKMT2, CLASP2, CLASRP, CLCA1, CLCA2, CLCA4, CLEC16A, CLGN, CLIC2, CLIP3, CLK1, CLK2, CLK3, CLK4, CLN3, CLN5, CLN6, CLN8, CLNS1A, CLOCK, CLP1, CLPP, CLPS,
CLPSL1, CLPSL2, CLPX, CLSPN, CLTC, CLU, CLYBL, CMA1, CMAS, CMBL, CMPK1, CMPK2, CMTR1, CMTR2, CNBP, CNDP1, CNDP2, CNEP1R1, CNOT1, CNOT10, CNOT11, CNOT2, CNOT3, CNOT4, CNOT6,
CNOT6L, CNOT7, CNOT8, CNP, CNTLN, CNTN2, COASY, COG2, COG3, COG6, COG7, COL10A1, COL11A1, COL11A2, COL12A1, COL13A1, COL14A1, COL15A1, COL16A1, COL17A1, COL18A1, COL19A1, COL1A1, COL1A2, COL23A1,
COL25A1, COL26A1, COL2A1, COL3A1, COL4A1, COL4A2, COL4A3, COL4A4, COL4A5, COL4A6, COL5A1, COL5A2, COL5A3, COL6A1, COL6A2, COL6A3, COL6A5, COL6A6, COL7A1, COL8A1, COL8A2, COL9A1, COL9A2, COL9A3, COLQ,
COMMD1, COMMD10, COMMD2, COMMD3, COMMD4, COMMD5, COMMD6, COMMD7, COMMD8, COMMD9, COMT, COMTD1, COPRS, COPS2, COPS3, COPS4, COPS5, COPS6, COPS7A, COPS7B, COPS8, COQ2, COQ3, COQ4, COQ5,
COQ6, COQ7, COQ8A, COQ8B, COQ9, CORIN, COX10, COX15, COX17, COX19, COX4I1, COX4I2, COX5A, COX5B, COX6A1, COX6A2, COX6B1, COX6C, COX7A1, COX7A2L, COX7B, COX7C, COX8A, CP, CPA1,
CPA2, CPA3, CPA4, CPA5, CPA6, CPB1, CPB2, CPD, CPE, CPEB1, CPEB3, CPM, CPN1, CPNE1, CPNE3, CPNE6, CPNE7, CPO, CPOX, CPPED1, CPQ, CPS1, CPSF1, CPSF2, CPSF3,
CPSF4, CPSF6, CPSF7, CPT1A, CPT1B, CPT1C, CPT2, CPVL, CPXM1, CPXM2, CPZ, CR1, CR2, CRABP2, CRADD, CRAT, CRBN, CRCP, CREB1, CREB3, CREB3L1, CREB3L2, CREB3L3, CREB3L4, CREB5,
CREBBP, CREBL2, CREBRF, CREBZF, CREG1, CREG2, CREM, CRH, CRHBP, CRKL, CRLS1, CRMP1, CRNKL1, CROT, CRP, CRTAP, CRTC1, CRTC2, CRTC3, CRX, CRY1, CRY2, CRYAB, CRYL1, CRYM,
CRYZ, CRYZL1, CS, CSAD, CSDC2, CSDE1, CSF1R, CSGALNACT1, CSGALNACT2, CSK, CSNK1A1, CSNK1A1L, CSNK1D, CSNK1G1, CSNK1G2, CSNK1G3, CSNK2A1, CSNK2A2, CSNK2A3, CSNK2B, CSPG4, CSPG5, CSRNP1, CSRNP2, CSRNP3,
CSTA, CSTF1, CSTF2, CSTF2T, CSTF3, CTBP1, CTBP2, CTBS, CTC1, CTCF, CTCFL, CTDNEP1, CTDP1, CTDSP1, CTDSP2, CTDSPL, CTDSPL2, CTH, CTIF, CTNNB1, CTNNBL1, CTNND1, CTNND2, CTNS, CTPS1,
CTPS2, CTR9, CTRB2, CTRC, CTRL, CTSA, CTSB, CTSC, CTSD, CTSE, CTSF, CTSG, CTSH, CTSK, CTSL, CTSO, CTSS, CTSV, CTSW, CTSZ, CTTNBP2NL, CTU1, CTU2, CUBN, CUL1,
CUL2, CUL3, CUL4A, CUL4B, CUL5, CUL7, CUL9, CUX1, CUX2, CUZD1, CWC15, CWC22, CWC27, CWF19L1, CWF19L2, CWH43, CXCL8, CXCR1, CXCR2, CXXC1, CYB561, CYB561A3, CYB561D1, CYB561D2, CYB5A,
CYB5B, CYB5R1, CYB5R2, CYB5R3, CYB5R4, CYB5R5, CYBA, CYBB, CYBRD1, CYC1, CYCS, CYFIP2, CYGB, CYLD, CYP11A1, CYP11B1, CYP11B2, CYP17A1, CYP19A1, CYP1A1, CYP1A2, CYP1B1, CYP20A1, CYP21A2, CYP24A1,
CYP26A1, CYP26B1, CYP26C1, CYP27A1, CYP27B1, CYP27C1, CYP2A13, CYP2A6, CYP2A7, CYP2B6, CYP2C18, CYP2C19, CYP2C8, CYP2C9, CYP2D6, CYP2E1, CYP2F1, CYP2J2, CYP2R1, CYP2S1, CYP2U1, CYP2W1, CYP39A1, CYP3A4, CYP3A43,
CYP3A5, CYP3A7, CYP46A1, CYP4A11, CYP4A22, CYP4B1, CYP4F11, CYP4F12, CYP4F2, CYP4F22, CYP4F3, CYP4F8, CYP4V2, CYP4X1, CYP4Z1, CYP51A1, CYP7A1, CYP7B1, CYP8B1, CYTL1, D2HGDH, DAB2IP, DACH2, DAD1, DAG1,
DAGLA, DAGLB, DALRD3, DAO, DAP, DAP3, DAPK1, DAPK2, DAPK3, DAPP1, DARS1, DARS2, DAXX, DBF4, DBH, DBI, DBP, DBR1, DBT, DCAF10, DCAF11, DCAF12, DCAF13, DCAF15, DCAF16,
DCAF17, DCAF4, DCAF5, DCAF6, DCAF7, DCAF8, DCAKD, DCANP1, DCD, DCK, DCLK1, DCLK2, DCLK3, DCLRE1A, DCLRE1B, DCLRE1C, DCN, DCP1A, DCP1B, DCP2, DCPS, DCT, DCTD, DCTN1, DCTN2,
DCTPP1, DCX, DCXR, DDAH1, DDAH2, DDB1, DDB2, DDC, DDHD1, DDHD2, DDI1, DDI2, DDIT3, DDIT4, DDN, DDO, DDOST, DDR1, DDR2, DDRGK1, DDT, DDTL, DDX1, DDX10, DDX11,
DDX17, DDX18, DDX19A, DDX20, DDX21, DDX23, DDX24, DDX27, DDX28, DDX31, DDX39A, DDX39B, DDX3X, DDX3Y, DDX4, DDX41, DDX42, DDX43, DDX46, DDX47, DDX49, DDX5, DDX50, DDX51, DDX52,
DDX53, DDX54, DDX55, DDX56, DDX59, DDX6, DDX60, DDX60L, DEAF1, DECR1, DECR2, DEDD, DEDD2, DEGS1, DEGS2, DEK, DENND3, DENND4A, DENR, DEPDC1, DERA, DERL1, DERL2, DERL3, DESI1,
DESI2, DFFA, DFFB, DGAT1, DGAT2, DGAT2L6, DGCR8, DGKA, DGKB, DGKD, DGKE, DGKG, DGKH, DGKI, DGKK, DGKQ, DGKZ, DGUOK, DHCR24, DHCR7, DHDDS, DHDH, DHFR, DHFR2, DHH,
DHODH, DHPS, DHRS1, DHRS11, DHRS12, DHRS13, DHRS2, DHRS3, DHRS4, DHRS7, DHRS7B, DHRS7C, DHRS9, DHRSX, DHTKD1, DHX15, DHX16, DHX29, DHX30, DHX32, DHX33, DHX34, DHX35, DHX36, DHX37,
DHX38, DHX40, DHX57, DHX58, DHX8, DHX9, DIABLO, DICER1, DIDO1, DIMT1, DIO1, DIO2, DIO3, DIP2A, DIP2B, DIP2C, DIRAS1, DIRAS3, DIS3, DIS3L, DIS3L2, DISP1, DKC1, DLAT, DLC1,
DLD, DLG1, DLG2, DLG3, DLG4, DLGAP5, DLL1, DLL4, DLST, DLX5, DMAC2L, DMAP1, DMBX1, DMC1, DMD, DMGDH, DMPK, DMRT1, DMRT2, DMRT3, DMRTA1, DMRTB1, DMRTC2, DMTF1, DNA2,
DNAH1, DNAH10, DNAH11, DNAH12, DNAH14, DNAH2, DNAH3, DNAH5, DNAH6, DNAH7, DNAH8, DNAH9, DNAI1, DNAI2, DNAJA1, DNAJA2, DNAJA3, DNAJA4, DNAJB1, DNAJB11, DNAJB13, DNAJB2, DNAJB4, DNAJB5, DNAJB6,
DNAJB8, DNAJB9, DNAJC1, DNAJC10, DNAJC19, DNAJC2, DNAJC21, DNAJC22, DNAJC24, DNAJC27, DNAJC3, DNAJC4, DNAJC6, DNAJC7, DNAJC8, DNAL4, DNALI1, DNASE1, DNASE1L1, DNASE1L2, DNASE1L3, DNASE2, DNASE2B, DNER, DNHD1,
DNLZ, DNM1, DNM1L, DNM2, DNM3, DNMT1, DNMT3A, DNMT3B, DNMT3L, DNPEP, DNPH1, DNTT, DNTTIP1, DNTTIP2, DOHH, DOK4, DOK5, DOLK, DOLPP1, DOT1L, DPAGT1, DPEP1, DPEP2, DPEP3, DPF1,
DPF2, DPF3, DPH1, DPH2, DPH3, DPH5, DPH6, DPH7, DPM1, DPM2, DPM3, DPP10, DPP3, DPP4, DPP6, DPP7, DPP8, DPP9, ECRG4, EMSY, ERG28, ESS2, FAAP100, FAAP20, FAAP24,
GET3, GPAT3, GPAT4, GRK2, GRK3, ILRUN, INTS11, KASH5, KAT14, KYAT1, KYAT3, LIAT1, LMTK1, LTAP1, MAPDA, MT-CO1, MT-CO2, MT-CO3, NAXD, NAXE, NOCT, ODR4, PAXX, PGGHG, POLR1G,
QTGAL, RIGI, RIOX1, RTRAF, SAMTOR, SGF29, SPOUT1, TLE5, TRMO, TWNK, UTP25, UTP4, ZSWIM9

Link: http://amigo.geneontology.org/amigo/term/GO:0008152
